Organism: Schizosaccharomyces pombe
Source: Gene Ontology annotations
Aspect: cellular component
Evidence codes: IBA biological aspect of ancestor; IDA direct assay; IEA electronic annotation; ISO sequence orthology; ISS sequence or structural similarity

Genes annotated directly (13):
- ayr1 (1-acyldihydroxyacetone phosphate reductase): is active in, IBA | located in, ISS; IEA
- dga1 (diacylglycerol O-acyltransferase Dga1): is active in, IDA PMID:25318672 | located in, ISS; IEA
- erg7 (lanosterol synthase Erg7): is active in, IBA | located in, IEA; ISS
- mgl1 (serine hydrolase): located in, ISS; IEA
- pgc1 (glycerophosphoryl diester phosphodiesterase): located in, ISS; IEA
- psd2 (phosphatidylserine decarboxylase Psd2): located in, IDA PMID:34818062; IEA
- ptl1 (triacylglycerol lipase Ptl1): located in, ISS; IEA
- ptl2 (triacylglycerol lipase): is active in, IDA (existence overlaps meiosis I cell cycle phase) PMID:28011631; IDA (existence overlaps meiosis II cell cycle phase) PMID:28011631 | located in, ISS; IEA
- ptl3 (triacylglycerol lipase): is active in, ISO | located in, ISS; IEA
- rog1 (lipase): is active in, ISO
- SPOM_SPAC18B11.03C (N-acetyltransferase): is active in, ISO
- SPOM_SPAC57A10.08C (carboxylic ester hydrolase): is active in, ISO
- vps66 (acyltransferase): located in, IEA

Genes annotated directly: is active in, IBA (5):
rer2 erg27 lcf1 SPOM_SPBC119.16C lcf2

GO term: lipid droplet
An intracellular non-membrane-bounded organelle comprising a matrix of coalesced lipids surrounded by a phospholipid monolayer. May include associated proteins.
Identifier: GO:0005811
Synonyms: adiposome; lipid body; lipid particle
Parent terms: is a intracellular membraneless organelle
